Organism: Mus musculus
Source: miEAA, miRTarBase mature

microRNAs (1):
mmu-miR-200c-3p

microRNA set: Reln
